# translational elongation

Organism: Xenopus laevis
Source: Gene Ontology annotations
Aspect: biological process
Evidence codes: IEA electronic annotation; ISS sequence or structural similarity

The successive addition of amino acid residues to a nascent polypeptide chain during protein biosynthesis.

Genes annotated directly (1):
- eif5a2.L (eukaryotic translation initiation factor 5A L homeolog): acts upstream of or within, IEA; ISS

Genes annotated directly: acts upstream of or within, IEA (19):
42sp50.L rplp2.S rplp1.L eef1d.L eef1a2.S eef1g.S eef1a2.L eef1a1o.L eef1a1.S rplp2.L eef1a1.L eif5a2.S rplp2l.S eef1b2.L eef1d.S eef1a1o.S tsfm.L eef1g.L gfm1.L

Further genes annotated to more specific terms (14):
- pelo.L (pelota homolog L homeolog)
- sepsecs.L (Sep (O-phosphoserine) tRNA:Sec (selenocysteine) tRNA synthase L homeolog)
- secisbp2l.S (SECIS binding protein 2-like S homeolog)
- klhdc10.L (kelch domain containing 10 L homeolog)
- eefsec.S (eukaryotic elongation factor, selenocysteine-tRNA-specific S homeolog)
- usp10.S (ubiquitin specific peptidase 10 S homeolog)
- znf598.S (zinc finger protein 598 S homeolog)
- ltn1.L (listerin E3 ubiquitin protein ligase 1 L homeolog)
- nemf.L (nuclear export mediator factor L homeolog)
- trip4.L (thyroid hormone receptor interactor 4 L homeolog)
- znf598.L (zinc finger protein 598 L homeolog)
- secisbp2.L (SECIS binding protein 2 L homeolog)
- skic8.L (SKI8 subunit of superkiller complex L homeolog)
- usp10.L (ubiquitin specific peptidase 10 L homeolog)

Identifier: GO:0006414
Synonyms: translation elongation
Parent terms: is a macromolecule biosynthetic process; part of translation
Child terms with annotated genes: cytoplasmic translational elongation (13); translational readthrough (4); mitochondrial translational elongation (1)
